Set: KEGG_FC_EPSILON_RI_SIGNALING_PATHWAY
Species: Homo sapiens
Database: MSigDB 2026.2.Hs, KEGG legacy pathways
Description: Fc epsilon RI signaling pathway. Fc epsilon RI-mediated signaling pathways in mast cells are initiated by the interaction of antigen (Ag) with IgE bound to the extracellular domain of the alpha chain of Fc epsilon RI. The activation pathways are regulated both positively and negatively by the interactions of numerous signaling molecules. Mast cells that are thus activated release preformed granules which contain biogenic amines (especially histamines) and proteoglycans (especially heparin). The activation of phospholipase A2 causes the release of membrane lipids followed by development of lipid mediators such as leukotrienes (LTC4, LTD4 and LTE4) and prostaglandins (especially PDG2). There is also secretion of cytokines, the most important of which are TNF-alpha, IL-4 and IL-5. These mediators and cytokines contribute to inflammatory responses.
Exact source: hsa04664

Members (79):
PRKCE, PIK3R2, GRB2, PLA2G2D, PIK3CA, KRAS, PLCG1, PIK3R3, LCP2, MAP2K7, IL5, NRAS, PLA2G12B, PIK3CG, PLA2G1B, PLA2G2F, MAPK13, IL13, PIK3CB, IL4, PLA2G4B, AKT1, MAP2K1, PLA2G2C, PLA2G12A,
PIK3R5, PLA2G2A, FYN, PLA2G5, MAPK14, INPP5D, PLA2G6, RAC3, AKT2, LYN, SOS2, PRKCB, MAPK8, CSF2, JMJD7-PLA2G4B, MAP2K6, PLCG2, VAV1, MAPK9, MS4A2, SYK, PLA2G3, PIK3R1, PLA2G2E, FCER1G,
VAV2, FCER1A, PLA2G4A, VAV3, MAPK10, MAP2K3, PLA2G10, PRKCA, MAPK12, RAC1, AKT3, BTK, IL3, GAB2, PRKCD, MAPK11, MAP2K2, RAF1, HRAS, LAT, PIK3CD, RAC2, PDPK1, SOS1, MAPK1,
PLA2G4E, MAPK3, TNF, MAP2K4
